GULP1
Homo sapiens, miEAA, NPInter mature

microRNAs (17):
hsa-miR-1265, hsa-miR-299-3p, hsa-miR-29b-1-5p, hsa-miR-29b-2-5p, hsa-miR-3146, hsa-miR-3200-3p, hsa-miR-362-3p, hsa-miR-374b-3p, hsa-miR-500b-5p, hsa-miR-501-3p, hsa-miR-542-3p, hsa-miR-561-3p, hsa-miR-579-3p, hsa-miR-590-3p, hsa-miR-618, hsa-miR-629-3p, hsa-miR-659-3p
